calcium ion transmembrane transport
Canis lupus familiaris, Gene Ontology annotations

A process in which a calcium ion is transported from one side of a membrane to the other by means of some agent such as a transporter or pore.

Identifier: GO:0070588
Synonyms: calcium ion membrane transport; transmembrane calcium transport
Parent terms: is a calcium ion transport; is a monoatomic cation transmembrane transport
Child terms with annotated genes: mitochondrial calcium ion transmembrane transport (17); calcium ion transmembrane transport via low voltage-gated calcium channel (1); calcium ion transmembrane import into cytosol (72); calcium ion transport from cytosol to endoplasmic reticulum (1); calcium ion export across plasma membrane (4)
Aspect: biological process
Evidence codes: IBA biological aspect of ancestor; IDA direct assay; IEA electronic annotation; ISS sequence or structural similarity

Genes annotated directly (5):
- GRIN1 (glutamate ionotropic receptor NMDA type subunit 1): involved in, ISS; IEA
- TRPV1 (transient receptor potential cation channel subfamily V member 1): involved in, ISS
- ATP2A2 (ATPase sarcoplasmic/endoplasmic reticulum Ca2+ transporting 2): involved in, IBA
- RYR2 (ryanodine receptor 2): involved in, IDA PMID:15041652; IEA
- SLC8A1 (solute carrier family 8 member A1): involved in, IDA PMID:17962412; IEA

Genes annotated directly: involved in, IEA (95):
A0A8I3MQ85, A0A8I3NNK4, ANO9, ATP2A1, ATP2A3, ATP2B1, ATP2B2, ATP2B3, ATP2B4, ATP2C1, ATP2C2, CACHD1, CACNA1A, CACNA1B, CACNA1C, CACNA1D, CACNA1E, CACNA1F, CACNA1G, CACNA1H, CACNA1I, CACNA1S, CACNA2D1, CACNA2D2, CACNA2D3,
CACNA2D4, CACNB1, CACNB2, CACNB3, CACNB4, CACNG1, CACNG2, CACNG3, CACNG4, CACNG5, CACNG7, CACNG8, CALHM1, CATSPER1, CATSPER2, CATSPER3, CATSPER4, EDN1, EDNRA, EDNRB, FAIM2, GAS6, GRIN2A, GRIN3A, GRIN3B,
GRM7, ITGAV, ITPR1, ITPR2, ITPR3, MCOLN1, ORAI1, ORAI2, ORAI3, P2RX3, P2RX7, PANX1, PANX3, PKD1L3, PKD2, PKD2L1, PKD2L2, PKDREJ, PSEN1, RYR1, RYR3, SCN11A, SEC61A1, SLC24A1, SLC30A1,
SLC8A3, TMBIM1, TMBIM4, TMBIM6, TMC1, TMC2, TMCO1, TRPA1, TRPC1, TRPC3, TRPM2, TRPM3, TRPM4, TRPM5, TRPM6, TRPM7, TRPV2, TRPV4, TRPV5, TRPV6

Genes annotated directly: involved in, IEA; IBA (5):
- TRPC2 (transient receptor potential cation channel subfamily C member 2)
- TRPC4 (transient receptor potential cation channel subfamily C member 4)
- TRPC5 (transient receptor potential cation channel subfamily C member 5)
- TRPC6 (transient receptor potential cation channel subfamily C member 6)
- TRPC7 (transient receptor potential cation channel subfamily C member 7)

Genes annotated directly: involved in, IBA; IEA (11):
P2RX1 P2RX2 P2RX4 P2RX5 P2RX6 SLC24A2 SLC24A3 SLC24A4 SLC24A5 TMEM165 TRPM8

Further genes annotated to more specific terms (58):
PTPRC SLC35G1 LCK CCR5 CHERP LETM1 MCUB IBTK MAIP1 GHITM PLCE1 HSPA9 SMDT1 MCU TMEM38B CCL21 NALF1 PLCB3 HTR2C PLCH1 WNT3A PLCL2 PLCB2 HTR2B GRIN2B
PLCG1 PLCL1 CCL19 MCUR1 GRIN2C HTR2A GP9 CCL3 DDIT3 TRPV3 SLC8A2 TRDN HSF4 LETM2 PLCG2 CCR7 SLC25A23 ERO1A MICU3 PLCB1 MICU1 SLC8B1 SELENON TRPM1 PLCB4
AFG3L2 PLCH2 TMEM38A NALF2 TPCN2 A0A8I3MUS1 GRIN2D MICU2
